Sindbis virus nsp3 nonstructural protein
Homo sapiens, Enrichr library Virus-Host PPI P-HIPSTer 2020

Set type: human proteins that interact, or are predicted to interact, with a virus or viral protein
Resource: http://phipster.org/

Genes (22):
AHCY, ARHGEF4, BAG3, BRCA1, CDK2, CSNK2A1, CTNNB1, FN1, GRB2, PFAS, PKM, PSMD4, RAD23B, SRC, STAT1, STAT3, YWHAB, YWHAE, YWHAG, YWHAH, YWHAQ, YWHAZ
